ZEB1 (zinc finger E-box binding homeobox 1)
Homo sapiens, ChEA3 tissue library, prostate

Content: genes co-expressed with the factor in samples of this tissue

Co-expressed genes (300):
TCF4, PBX1, PPP1R12B, NHSL2, GAB2, VSTM4, RBMS3, RUNX1T1, BNC2, LHFPL6, FRMD4A, STARD9, PIEZO2, ENTPD1, SORBS1, FMNL3, FBN1, RORA, PARVA, SLC8A1, ABCA8, ITGA1, UACA, PREX2, CACNB2,
PGR, SVIL, DMD, MACF1, IRAG1, MSRB3, LAMA4, RP11-9J18.1, PDE5A, SYNE1, PCSK7, ZEB2, SLF2, KLF12, MEIS1, ABCA6, NFASC, LRRK2, PLXDC2, TCF7L2, TPCN2, DCLK1, SLC2A3, AKAP13, HMCN1,
INSYN2A, LRCH1, PLA2R1, MAML2, SYNPO2, ANKRD44, DIXDC1, CEP112, ARMCX4, TIAM2, EYA4, GOLGA8N, DIP2C-AS1, CACNA1C, SCN7A, SHROOM4, ZNF483, DLC1, RGS5, TET1, FAT4, PRRX1, CARD8, ITIH5, ABCA9,
TPM1, MDM4, RYR3, ITGA11, LDB3, SLIT2, GPATCH2L, BCO2, ELMO1, ZNF37BP, DACT1, ACACB, CD93, SYNE3, NOTCH2NLA, ARHGEF6, DDR2, ZBTB20, PHLDB1, REV3L, AKT3, RP11-568K15.1, MAP1A, CCDC80, CFLAR,
SYTL4, TRIM38, GVINP1, KCNMB1, WNT2B, CPED1, MYLK, ATF7IP, CARINH, ADAM28, MAGI2, RHOJ, ESR1, PEAK1, LDLRAD4, GALNT16, HHIP, ZNF333, NPIPB4, EGR2, FRA10AC1, PCDH18, MYO9A, COL4A3, TSHZ2,
CLEC2D, NUTM2D, SULF1, AOPEP, ACCS, TACC1, KLF8, MYH11, FCHSD2, COL14A1, NBPF9, AGO3, SYT15, IL16, ACSS3, ZNF224, KCNN3, SBF2, COL4A4, CC2D2A, ASH1L, CRTC3, MS4A7, PLEKHA5, EBF1,
SH2B3, ADCY4, SYT2, PRDM5, PDZRN4, DIO2, HLA-L, DAAM2, CCN2, ATXN3, BAZ2B, CSRP1, PLEKHH2, AHNAK, ANKRD36, UVRAG, RASGEF1B, ACOT11, LPP, MKX, IRAK3, SLFN12L, CHP2, N4BP2L2, NEDD4,
GPRASP1, JCAD, AF111168.1, EPC1, MPPED2, WFDC1, MTMR10, FILIP1L, CHD9, HSD17B2, AMN1, PRKCB, DNHD1, DET1, TTBK2, AC009060.1, EFCAB13, SOX5, LARGE1, LRCH3, ABI2, LTO1, ARID1B, DAB2, WTIP,
EHBP1L1, TSSC2, MBD5, PRDM11, HACD4, APOL4, TESPA1, GPR183, FAT3, MYOCD, SETBP1, RRN3P1, B3GALT2, AKR1B15, PDGFRA, DENND2B, GPRIN3, DDX3P1, ITGA8, ANKLE1, STARD13, RP11-33B1.1, XAF1, PALLD, LAMA2,
MACROD2, SVEP1, DDHD1, ARL17B, KMT2A, IGF1, PARP8, CYBRD1, ZNF33A, BBIP1, NRIP2, FOXO1, IGSF6, RABGAP1L, ECM2, GPM6B, SMAD2, ATF7IP2, ODF2L, ATRNL1, ADCY2, ADGRE2, SLMAP, HIPK3, ALPK1,
TSPAN18, MS4A2, ITGA9, ATXN1, DRC8, NFIA, CCN1, CRISPLD2, ARL10, REL, IL10RA, KATNAL2, SCART1, GFRA1, CD302, NTRK3, CATSPER2, JAM2, DISC1, KALRN, CD84, AC004813.1, AC073333.1, CSPG4P12, LRRC37A3,
ZNF280D, LINC02898, VPS13D, AHI1, SMG1, PHACTR2, CMKLR1, PHF21A, CD226, NID2, NCKAP1L, MPEG1, ITK, PHC3, HIC1, HLA-DQA1, NOPCHAP1, FLI1, NID1, LRRK1, ZFP14, ERVW-1, PPP2R2B, TVP23C, GALR1
